Organism: Homo sapiens
Source: miEAA, miRTarBase mature

microRNAs (22):
hsa-miR-1911-3p hsa-miR-324-5p hsa-miR-141-5p hsa-miR-193b-3p hsa-miR-6509-3p hsa-miR-6753-5p hsa-miR-26b-5p hsa-miR-181a-2-3p hsa-miR-6795-3p hsa-miR-193a-3p hsa-miR-92b-3p hsa-miR-615-3p hsa-miR-4436b-5p hsa-miR-485-5p hsa-miR-6734-3p hsa-miR-3667-3p hsa-miR-4667-3p hsa-miR-6826-3p hsa-miR-6887-3p hsa-miR-378a-3p hsa-miR-8063 hsa-miR-335-5p

microRNA set: TRAFD1
